Organism: Rattus norvegicus
Source: miEAA, GO Annotations indirect mature

microRNAs (4):
rno-miR-16-5p rno-miR-26b-5p rno-miR-322-5p rno-miR-34a-5p

microRNA set: positive regulation of mammary gland epithelial cell proliferation (GO:0033601)
